telomere maintenance via telomere lengthening (GO:0010833)
Mus musculus, miEAA, GO Annotations indirect mature

microRNAs (25):
mmu-miR-126a-5p mmu-miR-1933-5p mmu-miR-1b-5p mmu-miR-3059-5p mmu-miR-3073a-5p mmu-miR-329-3p mmu-miR-362-3p mmu-miR-3961 mmu-miR-466b-3p mmu-miR-466c-3p mmu-miR-466d-5p mmu-miR-466f-3p mmu-miR-466i-3p mmu-miR-466i-5p mmu-miR-466k mmu-miR-466l-5p mmu-miR-466m-3p mmu-miR-466o-3p mmu-miR-466p-3p mmu-miR-470-5p mmu-miR-499-5p mmu-miR-679-5p mmu-miR-686 mmu-miR-7b-5p mmu-miR-881-3p
